# Familial hypothyroidism

Organism: Homo sapiens
Source: Enrichr library Rare Diseases AutoRIF ARCHS4 Predictions
Set type: genes associated with a disease
Resource: https://amp.pharm.mssm.edu/geneshot/

Genes (200):
LILRB2, CCR5, ADORA2A, SLC2A6, TSHR, RASSF4, C1QA, NUCB1, IL10RA, C3AR1, TNFRSF1B, AMPD3, SLC26A4, FURIN, ARHGEF2, FCGRT, SIGLEC1, TG, ITGAX, ARHGAP31, GRINA, GAA, TPCN1, EFHD2, CTSZ,
IL1RN, CDH16, TOM1, LGALS9, MYO9B, ADA2, GPX3, IFNGR2, SRC, VASP, LAPTM5, STAB1, NFKB1, MOB3C, MMP9, RAB7B, ZNRF2, APOBR, TMBIM1, LITAF, STK40, OSCAR, TPO, RXRA, DHX58,
NFKBIE, TGOLN2, CD14, ABCD1, SQOR, LILRB4, MAPKAPK2, PIK3AP1, SOCS3, TRAF1, PSAP, PFKFB3, NPC2, LRP10, INPP5J, STAT6, PIM3, IYD, PLEKHO1, TYMP, CD40, TNIP1, SCPEP1, SOD2, MAPK13,
COL9A3, MGAT1, C5AR1, SLC15A3, ARAP1, ITM2B, SLC7A7, TCIRG1, ACSL1, TBC1D2B, CTSA, PACSIN2, MVP, C16orf89, MMP19, GBP2, PPARD, ELL, SGPP2, TNFRSF14, CD68, TFEB, CTD-2182N23.1, MAFB, ARHGAP27,
AP5B1, SUSD6, TLR2, ZSWIM8, PRKCD, NFE2L2, KCNQ1, C1QC, CXCL16, EMILIN2, ATF3, BCL3, DRAM1, IRF5, FOSL2, LACTB, OGFR, CLCNKA, ACP5, EHD1, VSIG4, TNFAIP2, CCR1, LILRB1, ZC3H12A,
GRAMD1A, PLEKHO2, CTSB, CEBPB, C2, UNC93B1, PLAUR, LAMP1, DNM2, NPL, DIO1, ARHGEF11, RNF19B, TSPAN33, WDTC1, ZNF710, STX11, TJP2, RELB, RAPGEF1, STXBP2, HELZ2, POR, ARHGEF10L, CSF1R,
FOXE1, SPI1, CHMP4B, GNS, LILRB3, SPHK1, CTSD, RBM47, ICAM1, CD163, PLEKHM2, GRN, SLC43A2, TMEM127, PIK3R5, KCNJ16, GM2A, IFI30, SBNO2, SIRPA, MAN2B1, PILRA, HCK, GPR84, TMT1A,
FBRS, CYP27A1, MSC, TRIM25, N4BP1, PAX8, CTDSP1, GAK, TEP1, NINJ1, TICAM1, SIGLEC9, CFB, APOL6, TNS3, ANXA11, IL13RA1, FLVCR2, FTL, NFKB2, NCF2, SPSB1, CTSH, GNAI2, SLC26A7
